Joubert syndrome 23
Xenopus laevis, Alliance of Genome Resources disease annotations

A Joubert syndrome characterized by delayed development, abnormal eye movements, and abnormal breathing pattern, and molar tooth sign on brain MRI that has material basis in homozygous or compound heterozygous mutation in the KIAA0586 gene on chromosome 14q23.

Identifier: DOID:0110992
Synonyms: JBTS23
Parent terms: is a Joubert syndrome
Evidence codes: IEA electronic annotation

Associated genes (1):
- KIAA0586.L (KIAA0586 L homeolog): implicated via orthology, IEA based on KIAA0586 (Hsa)
